Alkhumra hemorrhagic fever virus non-structural protein NS3
Homo sapiens, Enrichr library Virus-Host PPI P-HIPSTer 2020

Set type: human proteins that interact, or are predicted to interact, with a virus or viral protein
Resource: http://phipster.org/

Genes (63):
AMBP AP2A1 APLP2 APP ARHGEF4 ARRB2 ATM BAG3 BRCA1 CD8A CDK2 COL28A1 COL6A3 COL7A1 CSNK2A1 DDX3X DDX54 EGFR ELAVL1 EP300 EPPIN FN1 GRB2 GSK3B ITGA4
LILRB1 MAGOH NDUFA9 PAICS PAPLN PFAS PSMD4 RAD23B RPS2 SFN SMARCA5 SPINT1 SPINT2 SPINT3 SQSTM1 SRC STAT1 STAT3 SUMO1 TAP2 TARS1 TFPI TFPI2 TK1 TRIB3
UBC UBD VCAM1 VCP WFDC8 WFIKKN1 WFIKKN2 YWHAB YWHAE YWHAG YWHAH YWHAQ YWHAZ
